PD085038
Homo sapiens, Probes & Drugs

Targets (4):
- CYP3A4 (cytochrome P450 family 3 subfamily A member 4): biochemical pActivity 7.4
- CYP2C9 (cytochrome P450 family 2 subfamily C member 9): biochemical pActivity 4.68
- CYP2D6 (cytochrome P450 family 2 subfamily D member 6 (gene/pseudogene)): biochemical pActivity 5.38
- ERVW-4 (endogenous retrovirus group W member 4): biochemical pActivity 10.7
